Set: MP_DECREASED_BODY_FAT_MASS
Species: Mus musculus
Database: MSigDB 2026.2.Mm, Mammalian Phenotype Ontology
Description: decreased physical bulk or volume of fat in the whole body
Exact source: MP:0014143

Members (49):
- Lpar1 (lysophosphatidic acid receptor 1)
- Tbl1xr1 (Tbl1x/y related 1)
- Kmt2d (lysine (K)-specific methyltransferase 2D)
- Tchp (trichoplein, keratin filament binding)
- C1qtnf1 (C1q and tumor necrosis factor related protein 1)
- Foxa3 (forkhead box A3)
- Slc16a13 (solute carrier family 16 (monocarboxylic acid transporters), member 13)
- Nr2c2 (nuclear receptor subfamily 2, group C, member 2)
- Pparg (peroxisome proliferator activated receptor gamma)
- Notum (notum palmitoleoyl-protein carboxylesterase)
- Stim1 (stromal interaction molecule 1)
- Apol6 (apolipoprotein L 6)
- Gcgr (glucagon receptor)
- Ogt (O-linked N-acetylglucosamine (GlcNAc) transferase (UDP-N-acetylglucosamine:polypeptide-N-acetylglucosaminyl transferase))
- Scube3 (signal peptide, CUB domain, EGF-like 3)
- Lpin1 (lipin 1)
- Abhd6 (abhydrolase domain containing 6)
- Mir92b (microRNA 92b)
- Lcorl (ligand dependent nuclear receptor corepressor-like)
- Lncpint (long non-protein coding RNA, Trp53 induced transcript)
- Chd7 (chromodomain helicase DNA binding protein 7)
- Ppp1r3g (protein phosphatase 1, regulatory subunit 3G)
- Traf2 (TNF receptor-associated factor 2)
- Tg (thyroglobulin)
- Trp73 (transformation related protein 73)
- Usp20 (ubiquitin specific peptidase 20)
- Ins2 (insulin II)
- Dennd5b (DENN domain containing 5B)
- Mpzl3 (myelin protein zero-like 3)
- C1qtnf2 (C1q and tumor necrosis factor related protein 2)
- Arv1 (ARV1 homolog, fatty acid homeostasis modulator)
- Fbn1 (fibrillin 1)
- Wars2 (tryptophanyl tRNA synthetase 2 (mitochondrial))
- Dmd (dystrophin, muscular dystrophy)
- Mtarc2 (mitochondrial amidoxime reducing component 2)
- Cnot3 (CCR4-NOT transcription complex, subunit 3)
- Sh3pxd2b (SH3 and PX domains 2B)
- Qrfp (pyroglutamylated RFamide peptide)
- Tmem68 (transmembrane protein 68)
- Htr2c (5-hydroxytryptamine (serotonin) receptor 2C)
- Creb3 (cAMP responsive element binding protein 3)
- Herc2 (HECT and RLD domain containing E3 ubiquitin protein ligase 2)
- G0s2 (G0/G1 switch gene 2)
- Cplane1 (ciliogenesis and planar polarity effector 1)
- Smad2 (SMAD family member 2)
- Lypd3 (Ly6/Plaur domain containing 3)
- Zbtb22 (zinc finger and BTB domain containing 22)
- Ppargc1a (peroxisome proliferative activated receptor, gamma, coactivator 1 alpha)
- Rps9 (ribosomal protein S9)
